NTRK1 (neurotrophic receptor tyrosine kinase 1)
Homo sapiens, KEA3, HIPPIE library

Content: binding partners from HIPPIE

Interacting proteins (1879):
RELA, PLCG1, TBC1D10B, MYO1C, WASF2, EIF3B, PDS5A, EXOC6, YWHAH, PIK3R2, WARS1, RAB3GAP2, FUS, COG4, HSPH1, DIS3, GRK3, NAA16, CLIC1, HERC4, EIF3E, EIF2A, CAPN7, FXR1, CHERP,
IRGQ, TIMM44, COPG1, PHKB, FSCN1, RANBP3, RFC1, HSP90AA1, AFG3L2, NUP93, DDB1, DDX39A, CAD, CLNS1A, QARS1, TXNDC5, FERMT2, RHOT2, RPL10, RHOBTB3, RPS4X, LSG1, SDAD1, RABGAP1, AP1M1,
GTF3C5, TXNRD1, CBLB, GPI, CNOT12, MRPS27, HELLS, MED16, MATK, ALDH16A1, TMEM59, PPA1, RAD50, NCAPH2, RRBP1, NAA35, TELO2, TBCB, ENO1, SRSF1, DDOST, EPRS1, CCT4, TTC28, PGM1,
GAA, DDX18, PTPRC, LANCL1, MCMBP, CKAP4, ULK1, SARM1, GTF3C2, MRPS7, RPAP3, SORT1, TWF1, TBC1D4, EXOC2, PANK4, PABPC1P2, PCF11, CTR9, FRS2, NUP54, HSPA5, HSD17B10, CFL1, UBAP2,
HEATR6, CRKL, OPA1, KPNA6, EXOC1, RBM28, SPAG9, SRPRB, TOMM70, HMGB2, GCN1, EIF2S1, MED14, WDHD1, UPF1, MOGS, SINHCAF, ZNF598, TRMT6, RNPEP, CCNT1, SMS, MCM7, SARS1, PPP2R1A,
NELFCD, PCBP2, TTC27, ANKRD17, COPA, NELFB, PRKD2, CASK, PARG, DDX24, MFN2, UBE4A, CPD, KDM1A, STT3A, MSH6, AGAP3, DCTN2, KIFBP, PAFAH1B1, INTS4, DIP2B, ABL2, IDH1, RALA,
SRPK1, KHSRP, NUDC, POLR2B, FOXK1, ACLY, AFDN, RPL14, ACSL1, ASCC2, UTP25, EIF3L, RPL18, PRPF40A, TCOF1, LAP3, PPP6R3, SHTN1, TMEM33, CDK6, WRN, DDX42, PLS3, WDR36, DCAF1,
LUC7L3, LDHA, DHX8, ZPR1, PTPRO, DDX6, PSMD3, LMNB2, ILF3, USP7, UQCRC1, HYOU1, PAK4, STRAP, TRAPPC9, FEN1, MCCC2, ATAD3B, RBM15, CLINT1, LCN1, DNAJA1, SMC2, ARVCF, OSBPL9,
ASNS, PTPRB, IMPDH2, HGS, MAP1B, VPS39, TAX1BP1, VCPIP1, SYK, TRAF6, TMEM131, ARPC1B, INSR, SRPK2, LRCH1, NUP88, STAM, SYMPK, SMARCA1, TUFM, MRPL38, RRM2, EIF4H, PNKP, CHD1L,
NOP58, DCPS, MRPS34, NT5DC2, PPM1F, TBC1D5, POLA1, UBXN7, PTCD3, UBE2O, RFC4, ERLIN1, PABPC1, PI4KA, SYNCRIP, PPIP5K2, MRPL19, MYO1B, USP5, ARG1, U2AF1, ECHS1, PCM1, XPO5, RSBN1L,
H2BC13, LTA4H, PPP4R3A, TKT, VPS18, EEF2, PDCD4, MRE11, WDR59, SPAG1, PDIA4, ABCF3, CDK13, MCM3, HNRNPA1, NAA25, CAMSAP2, MAT2A, SRRM1, PIAS2, U2AF2, NCAPG, NRCAM, CDK1, EIF5,
ALPP, YBX1, PPIL2, UQCRC2, ARHGAP17, IFT122, GFM1, EIF3I, TNK2, KIF15, GPKOW, PIK3R1, ATP2B1, TFIP11, HNRNPA0, RRM1, VPS8, SUGT1, RPSA, VDAC3, CRK, RAP1A, PIK3CG, MARK3, PPP5C,
CTBP1, GGA3, PRDX1, CPSF2, SRSF6, FADS2, TIPRL, PLOD1, INTS5, LAS1L, HIP1R, FKBP4, SMC4, ELAVL4, FKBP5, POR, PRPS1, RPAP1, UGP2, SSB, PCAT1, PTPN6, KIFAP3, KIF5C, G6PD,
EIF2B5, FLNA, SFN, PC, DLAT, GTPBP1, NCAPG2, PSMA2, DRG1, SCAF8, PARP1, ANXA6, CCDC6, MAP1S, PTPRS, LRRC47, PSMA7, TFG, RPN1, ELP1, MRI1, NDUFS2, TAF6L, SEC24D, MRPS22,
GGH, CMC2, RPS6, PIK3CD, CACYBP, SORBS1, PRDX4, GLUD1, ACOT7, GIGYF2, EPS15, PCNA, RTCB, PALLD, DBNL, STAT3, RP9, RIC8A, MAPK7, PREP, RBM12, RTF1, NCAPD2, SCRIB, WDR70,
HNRNPD, SYT11, NACAD, PTPRR, NEDD4L, DNAJC11, KANK2, EPN1, UBE3A, BOP1, HNRNPUL1, ATIC, PSMD6, WDR81, CDK4, SH3GLB1, NCAM1, CDC45, DBH, CKB, COG2, H1-2, FASTKD4, GTF3C1, RUFY3,
ZNF574, CPT1A, SLC25A22, SENP3, PLD3, TRIM46, SPTBN1, PNPT1, PA2G4, MYO5A, CTNNA2, MAP4, CEP97, MDH1, HNRNPA2B1, NBAS, OFD1, HEATR1, RFC3, LRWD1, MED12, CNN3, CHTF18, VDAC2, HMGB1,
ZC3H15, MRPL44, WASF1, UBQLN1, TUBB4B, PSMC5, PPP2CA, SEPTIN2, VAPB, RIOK1, CSNK2A2, AIMP2, SYNPO2, TTLL12, CDC73, SEC24C, XPR1, CDC37, JAK1, CCT3, MRPS9, XPO4, NDFIP1, SUMO4, ACAT1,
PIK3CA, PPIB, MAD1L1, ASCC3, USP19, MYO6, MARCKS, MRPS35, PPP6C, PSMD2, DHX30, NGFR, LIMA1, EEF1G, MCM2, ASAP2, TPM3, CSNK1E, PIGT, PDE12, CALR, PSPC1, NAP1L1, SMARCC2, PLK1,
PSMA6, ACACA, TARS2, OTUB1, PIK3R3, CIP2A, SH2B1, CLPX, KYAT3, DNM1L, TLE3, CAPZA1, INTS3, ESYT2, STAT5B, CLASP2, HNRNPR, AHCY, CPNE1, RALY, AK2, YME1L1, VPS33B, ATL3, PGRMC2,
PLXNB2, MTHFD1, GFPT1, XRN2, LGALS3BP, SLC25A6, PDHA1, TUBGCP6, SMARCC1, ABCE1, COG5, CCDC47, DAB2IP, URGCP, UBA6, GET3, CBS, TFRC, RPL17, GBA1, UBA1, SYNC, RNF31, DAP3, PDCD11,
TPM4, RPRD2, XRCC5, HP1BP3, SFPQ, LARP4B, HSP90AB1, PCAT2, RINT1, FKBP3, ARHGAP32, BCR, RBM25, MAP7D1, VPS26A, THADA, YWHAQ, SYNE1, PHGDH, FANCI, PHLDA3, RALGAPB, CPSF7, PXDN, HNRNPUL2,
LRRC41, USP11, MYH10, RNF40, TARDBP, LGR5, RPL4, GSTO1, CCDC88A, NRDC, TOP3A, PPP1R12A, LEMD3, ATL2, OSBPL11, PDGFRB, DPM1, MRPS5, RPS3A, DKC1, MIB1, DCTN4, PRKACB, CRTAP, VAV2,
NKRF, TOP2B, WDR5, SAFB, ME2, RNF41, SART3, PUS7, LCMT2, GANAB, DHX9, NANS, ERCC6L, ZNF629, DYNC1LI2, CUL4B, HK2, DOCK1, QKI, MADD, WRNIP1, GSR, JUP, GTPBP4, FAM120A,
NHERF1, PURA, LARS1, PSMD11, RSRC1, FARSB, SUN2, GNPAT, PPP6R2, SP1, RASA1, SBNO1, DDR2, SCCPDH, H1-10, PDCD6IP, PDXP, SRC, NOMO1, DICER1, RPL5, RBM26, USP8, RPS13, NUP85,
SLC25A5, NCAPD3, SLC25A1, IRF2BP2, SRRT, CLTC, SMC6, ILF2, SACM1L, PTPN22, GNAS, ATG2B, NOTCH3, RPL10A, PSMC3, TNPO2, DDX20, TRAP1, ACTN1, MCM4, CCT7, GAB2, DDX21, UGDH, EFTUD2,
RNMT, SH3GL1, GPD2, CDH2, PIKFYVE, AQR, ACADM, INTS1, SMARCAD1, TPR, NELFE, YWHAB, CDC42BPA, ACAT2, RPTOR, ARCN1, G3BP2, FARP1, GNB1, ACTR1A, MAP1A, SF3A3, GNL1, DCX, ABCC1,
EIF2AK2, DDX27, RAB5C, IPO4, SLC1A5, ARHGEF1, IDH2, MTCL2, EML4, RUFY1, ETFB, ANKLE2, KRAS, ZC3H7A, DHX36, RPL19, CNP, BICD1, ATP6V0A1, TSG101, YTHDF2, MAPK1, WDR7, TARS1, AFTPH,
AGPS, EXOSC10, ARGLU1, WWP2, IPO9, TRAPPC11, DVL3, IPO13, LTF, IARS2, COPG2, PPIA, HCFC1, DNAJC10, DNAJB1, DLD, ATP13A1, RECQL, ACAD9, STXBP1, NDUFA9, NOP2, CHLSN, NUCLEOLIN, AGO2,
RBBP4, DPYSL3, SBF1, GDAP1, ELMO1, ANXA11, ANKRD28, EIF3C, TRIP4, DYRK3, MSTO1, PRRC2C, POLR2A, CSE1L, PRUNE1, TRPM5, GLG1, CWC22, CBR1, IFNG-AS1, RNGTT, ELP3, EIF2B4, NOC3L, USO1,
STT3B, CAV1, MTR, PDPR, RDX, APMAP, EIF4E, PPFIA1, DDX3X, DVL2, WDR91, NUDT5, LYN, IRS1, DNMT1, TACC3, KDM3B, MCCC1, PTPN12, TRIM33, FDPS, PRKCA, DNAJB6, COLGALT1, ERLIN2,
TOR1AIP1, MCM5, EIF3J, G3BP1, EPM2AIP1, DHX16, THRAP3, MIOS, PRPF4, IPO11, GIT1, CEP131, SNX9, USP47, XRN1, SOS2, SNX1, API5, ADNP, CSN1S1, NUMA1, THOC2, ATP5F1B, GGA1, UFL1,
CEBPZ, FHOD1, GNAO1, NUDCD1, HNRNPK, SNRPN, MIA3, RPS2, RDH11, ESYT1, MON2, ABCF1, ITGB1, CCT5, SAP30BP, FMNL3, TSLIG3A, HSPA4, NONO, MYH9, GPSM1, STAT1, SSR1, DDX41, TLK2,
SET, SIN3A, TUBG1, TUBA1A, IMMT, C1QBP, KIDINS220, TGM3, RB1, PDGFRA, XPO7, DYNLL1, ADGRL2, SMARCD2, GSPT1, VPS33A, EIF3H, CLCN5, SRP54, DNM2, NIPSNAP2, ARHGEF11, CSN3, FABP3, UBQLN2,
CAP1, PHLDB1, TPTE, TMOD1, ACTN4, PSMD1, TGM1, PRKDC, PTK2, KLC2, PSMC1, HARS1, RPL15, GRIN1, PSMC2, TMEM43, SERPINH1, EXOC4, HNRNPL, PSAT1, ALCAM, RANBP6, SREK1, UHRF1, PPP2R5D,
LEO1, EXOC5, KIF4A, CPNE3, NEMF, SGPL1, NASP, IQGAP3, TCF12, ATP12A, DDX17, AAAS, RPL9, PRPSAP2, ESD, ZNF207, ZC3HAV1, WBP11, PRP4K, RBM39, EHHADH, DDX10, EGFR, L1CAM, LRCH3,
SF3B1, ECH1, NTRK1, VGF, CSDE1, DIS3L2, CRMP1, CAMSAP1, IDE, PLEKHH3, MSI2, ATP5F1C, POLR3B, MED23, EARS2, MICAL1, STRN4, GLRX3, IMPA1, RTN4, DDX46, DCP1A, ATP1B1, SOS1, ANKRD44,
CCT8, HNRNPAB, EWSR1, PDHB, SHC2, ACAA2, LRRC59, CAPRIN1, SRGAP2, AP3B2, CTTN, BZW1, BSG, LDHB, LAMB1, NUP107, COPS6, RARS2, DSC1, PLOD3, ERP44, EIF4A1, GNL2, CLIC4, BRAT1,
SLC27A4, CDC5L, SND1, XPO1, DSP, TBCE, PML, KIF21A, TRIP13, ERGIC1, DDX56, PSMD13, EIF4G2, TRAPPC12, WDR35, HBS1L, P3H1, PSME2, APPL2, FANCD2, CLASP1, MORC2, SUPT5H, NTF3, DCTN1,
AARS2, KPNA2, PSMA4, ANXA5, ATP6V1B2, ARAP3, PGAM5, LMNB1, SEC61A1, KTN1, KIF3B, USP9X, SRSF9, PTBP1, TSC2, ATP5F1A, RPL7, GAB1, HSPA8, ABCB1, HLTF, AVL9, TEX10, PGM2, TRA2A,
SMCR8, RPL8, CAPN2, FUBP3, NSUN2, PPFIBP1, PAK2, TUBGCP5, RASGRF1, TBL2, TTN, IGLL5, SMARCA5, AIMP1, RUSC1, YWHAG, DDX5, CPSF1, BEND3, AP2A2, KCNH2, VIRMA, PGM3, IPO7, ETFA,
HECTD3, ALDOA, UNC5C, TUBB3, RAN, DIAPH1, EHD4, EPHA2, MAP3K1, PDLIM5, PHF6, KIF14, NUP188, RSRC2, PMS1, EIF2S3, PNN, PPIL4, PLEKHA6, DYNC1H1, PUF60, CDK5, CLPTM1, NUP50, PGAM1,
OXSR1, ARHGEF40, FRS3, BCCIP, ATG7, PSMD14, GGA2, FUBP1, UNC5B, IGSF3, ERO1A, TANC1, COPS5, EDEM3, MOV10, BRD3, CLPB, ATP1A3, MAP2, PTPRJ, PRIM2, DNAJC2, SLK, CAPN1, SH3GL3,
POLR3A, ASPSCR1, WDR77, CTNND1, ATP2A2, ACTL6A, SEZ6L2, PFN1, NUDT21, EIF3M, USP15, TBK1, RBL1, DHX29, PRPF6, HAUS6, RNF20, SFXN1, ERCC2, NSF, EPN2, PFAS, RANGAP1, RPL29, CIC,
PSMD4, BUB3, ISOC1, SRBD1, TOM1, KPNB1, VPS52, TUBGCP3, TRIM28, THUMPD3, ANK2, FAM171A1, CDK11B, KPNA4, HADHA, RAP1GDS1, PLXNA4, ASAP1, LUC7L, OCRL, ACOT1, DDX28, RABL6, LMAN2, NT5C2,
MMS19, MDM2, XAB2, TPP2, TXLNG, HSPA6, WDR1, MRPL3, USP4, SF3B3, CYFIP1, PHOX2A, PRDX6, SF3A1, ELAVL3, XRCC6, GTF2F2, ROCK1, CSNK1A1, RAD23B, GOT2, POLE, ANP32A, PAFAH1B3, NOC2L,
MRPL28, CCDC93, CAPZB, GOLGA3, ATAD3A, HADHB, NCAPH, PSMA3, IDH3B, SORD, IARS1, PACS1, EIF5B, FMNL2, USP39, RRP1B, UBTF, RBM15B, PDE4B, EPB41L5, EIF3G, MTA2, DSG1, PRPF3, EDC4,
MSH2, TCF4, PPME1, VAT1, NOM1, DDX23, ZW10, NAMPT, OLA1, NMT1, FAF1, MRPL15, ALDOC, ARID4B, CNOT1, YARS1, VDAC1, ENAH, MAGED2, SFSWAP, CYC1, BTN1A1, ARHGEF5, WDR82, NUP155,
RPL3, VPS11, BLVRA, HNRNPM, TSLIG3B, HACL2, GTF3C4, MRPL39, SRSF5, ATXN1L, AP1G1, DHX40, PCMT1, CWF19L2, PRPF19, CBL, KIF2C, VPS35, FAM91A1, SH3PXD2A, SMCHD1, SLC3A2, SGSM3, HNRNPH3, EXOC3,
HAUS5, VPS26B, EIF4G3, ACO1, TBC1D15, HACD3, PPP1CA, GBF1, SFXN3, DLGAP5, GPATCH4, CNOT3, DYRK1A, NCSTN, CYFIP2, HNRNPLL, USP14, CAND1, DNAJC13, TTI1, RANBP9, SMG8, GAPDH, POLD1, PCDHGC3,
ABCD3, SRM, ARHGEF12, TMEM132A, RAD21, ELAC2, LEKR1, NDC80, IGF1R, GET4, PLRG1, GTF2I, ST13, ATXN2, ROCK2, GOLGA2, RCC2, CALD1, UPF2, SMARCD1, KLC1, LARS2, CCT6A, SNW1, TNPO1,
FASTKD5, ISYNA1, LARP7, LRPPRC, CS, ZYG11B, KLHL13, SYT4, VAC14, CAT, AHSA1, ACTR2, DPYSL4, GNE, PES1, VAPA, TECR, STAG2, SBF2, ANAPC1, LTN1, PGK1, NEDD4, SRSF2, SF3B2,
AKAP1, RO60, ZC3H18, GPHN, NAA10, EPB41, HDAC6, ECPAS, KIF11, DDX31, PSMA1, AUP1, HERC5, FBXL18, PTK7, ARAP1, CRNKL1, LSM14B, GSE1, MARK2, TRIM24, SHC3, MAPK3, PRKCSH, HEATR5B,
HTATSF1, EXOC8, PNPLA6, KLC4, VPS51, MTA1, INPPL1, RRP12, AAK1, PELP1, DYNC1I2, SMPD4, SNRPA, LMNA, EIF6, OAT, ABCD1, NUP205, CDK2, SEPTIN9, MAGED1, AP2B1, HSPA4L, ZCCHC8, TRMT1L,
LRRC49, KIF2A, PTPRG, NUP210, FAS, DPYSL5, SUCLA2, STOML2, DPP3, RPS5, PCDHB3, SRP68, KLK3, RABGEF1, BZW2, HNRNPA3, SRSF10, SMURF2, SF1, PTPN1, PYGB, CUL1, ERP29, HSD17B11, KHDRBS1,
CPSF3, EXOSC4, C7, SEC23IP, PPP1CB, ANXA2, DDX1, TLN1, LETM1, LRRC40, NPLOC4, COG3, UCHL5, IPO8, ADSL, FOCAD, AGK, TXLNA, HUWE1, NEAT1, TBL3, HK1, SMC1A, SCYL2, HNRNPC,
HDGFL2, CCAR1, SEL1L, RAB11A, SHMT2, LBR, DDX55, CTPS1, VANGL2, MSH3, PRMT3, LIG1, PRMT5, ACADVL, SNRNP70, ALDH1B1, CKAP5, SNX27, ITCH, PDIA6, NCBP1, MYEF2, RBM42, LTV1, BAG6,
MTCH2, AP3M1, TXN, RABEP1, LARP4, NIPSNAP1, RNF214, CARM1, STIP1, POLRMT, MRPS2, CORO7, SCFD1, GTF3C3, TNPO3, THOP1, CTNNA1, SV2A, LONP1, DNAJB11, FXR2, LYZ, PDS5B, PAPOLA, ACIN1,
TONSL, PHB1, ERCC4, DFFA, FIGNL1, GNL3, RUVBL2, LARP1, SAE1, STK11IP, EMC2, PIK3R4, CCT2, MCM10, IRF2BPL, HSPB1, H1-5, SHC1, MYBBP1A, HNRNPDL, TMPO, DBN1, GSTP1, GEMIN5, EIF3A,
BCLAF1, AFG2B, PTPN23, ABCF2, EHD1, ADD1, VPS16, DHTKD1, TXNL1, ZNF497, TSR1, PYCR2, SEC24B, INA, HOOK3, ANKRD13A, AKAP8L, RASA4, ISLR2, AMPD2, IPO5, EIF2B1, RPS8, MRPL37, DECR1,
EMD, SMC3, SNX17, SRP72, GSDME, CHD1, RPS6KA3, PROX1, CLGN, SLC25A10, LRRFIP1, LSS, EIF4G1, AGL, DCK, HSD17B12, MTHFD1L, SMARCA4, WASL, ANP32B, XRCC1, OSBPL8, TBL1XR1, MEPCE, U2SURP,
PPP6R1, CSTF3, AP3B1, DPYSL2, TRIO, WWP1, IRS2, OXCT1, LPIN1, SERBP1, PLCG2, OSBP, UBAP2L, MEX3A, PYCR1, NTRK3, HSP90B1, DARS2, PIK3C2A, RPN2, CBLC, ACVR1B, SERPINB6, ATXN2L, REPS1,
NCKAP1, MAPRE1, ALDH18A1, APEX1, DNM1, EEF1A1, DBR1, SEC63, ACTA1, HSPA9, MED17, TUBB2B, NAE1, KLHL22, RHOT1, CALU, RGS19, PUM1, RABEP2, PICALM, NHLRC2, APPL1, EXOSC9, MARS1, ARPC2,
SLC4A7, CD2BP2, HDLBP, PPM1G, HSD17B4, LIG3, LIMCH1, CUL3, QRICH1, DCD, PPP4R1, DARS1, DNAJC9, PIBF1, PDIA3, IFT81, PHB2, SKIC2, ABCD2, MLH1, BRIX1, APEH, UGGT1, NGF, ATP1A1,
SEC23B, COPB2, PRPF31, ZNF316, OGA, NCLN, ABCB7, DOCK7, HIP1, PITPNB, WDR6, NUF2, SKIC3, HSDL1, SH3PXD2B, DNAJC7, ORC3, EIF3D, SCYL1, ATP2C1, SEC31A, XPNPEP1, EMC1, TCERG1, EXOC6B,
NELFA, COG1, ALYREF, FLII, LMAN1, ARFGEF1, CENPU, CHUK, FZR1, PPID, CTTNBP2NL, NPM1, YWHAZ, NAT10, ITGAV, AASDHPPT, SEC23A, TMX3, RPS3, ACBD3, CHD4, TRA2B, YTHDF3, KIF3A, TALDO1,
COPB1, EIF4B, CCDC124, OAS3, GRN, GNA13, ATL1, MFAP1, MRPL24, COPE, CDC42BPB, STXBP3, RPL13A, PAF1, CUL5, NEK9, FARSA, DYNC1LI1, ALDH2, GEMIN4, GYS1, ARHGEF7, YTHDC2, ARHGDIA, PTPN9,
NOL9, ELP2, ABL1, PAICS, NAA15, PRMT1, PSMC6, TBCD, OGDH, DHX15, TRAPPC8, ABI2, PIK3C3, HSPD1, KIF1A, RBM4, PTPRF, AP1B1, DNAJA2, HSPBP1, LUC7L2, SQSTM1, GLDC, HDGF, RET,
XPOT, HDAC2, PIK3CB, LRRN3, ROR2, FOLH1, PIK3C2B, PGLS, MCM6, GMPS, IRF2BP1, ENO2, DOCK4, FMR1, MATR3, CSNK2A1, ZC3H11A, TAOK1, MFN1, GTF2F1, RAB3GAP1, DLG1, TFB2M, SRRM2, PAPSS1,
SSRP1, THYN1, BCAP31, P4HB, RBM14, DHX38, IGF2BP3, PATL1, SLC4A1AP, USP10, CPSF6, ACSL3, GRB2, FIP1L1, SNRNP200, NUP214, PSMA5, PTPN11, EDC3, GAK, SUPT16H, RARS1, ANKFY1, SART1, ZC3H4,
SNX2, SYT1, RTL1, RPA2, SRSF7, BTAF1, STAU1, HNRNPU, EZR, TAF6, DPP9, MED1, SLC12A2, DDX19A, ARIH2, PUM2, CUL2, VIM, WAPL, VPS45, USP48, S100A9, OGT, MYCN, EXOC7,
EIF4A3, SLC25A11, CTPS2, DHX57, RPH3A, ACO2, SMARCAL1, POP1, ARHGEF2, PSME4, MDH2, SH2B2, SRPRA, GIPC1, RANBP1, EIF3F, STRN, SLC25A3, GOLIM4, WDR26, HAT1, SPTLC2, AP2A1, ZNF609, EIF2S2,
TIA1, AIFM1, INPP4A, UBR1, COPS4, STRN3, RPA1, CERK, UBA2, VTA1, ZKSCAN1, AARS1, MTDH, FSD1, SEC24A, EPS15L1, RBMX, OGFR, PPP2R2A, KIF5B, SUPV3L1, COG7, GAPVD1, CDC27, RPLP0,
PKM, WDR11, ATP7A, ELOA, PPAT, PALS2, SEC16A, ADAR, RPL13, PSMD8, UBE4B, LRRC8A, NACA, HNRNPF, UNC45A, SCARB2, MAPK8IP3, GNAI3, STRA6, KIF26B, CLTA, PPWD1, IQGAP1, PPM1E, PRKAA1,
UBE3C, AP3D1, EXD2, TOP1, IMPDH1, HAX1, RSL1D1, WDR48, KNTC1, NNT, KIF13B, GDI1, GRPEL1, TTK, ELAVL1, TCP1, MMUT, ACTR3, PKN1, MYO9B, RFC5, PPP4R3B, POLR1C, SAMHD1, CTNNB1,
UCHL1, SRSF11, PCBP1, ATP6V1A
